Organism: Homo sapiens
Source: Harmonizome dataset GeneRIF Biological Term Annotations
Set type: biological term
Association: gene-biological term associations from literature-supported statements describing functions of genes
Measurement: association by literature curation

Genes (27):
ARX, AUH, BDNF, CAMTA1, CARTPT, CDKL5, CXCL8, DEL9P, FADS1, FMR1, FOXQ1, GRIN1, HDAC4, HTT, IL6, MRPL3, MVK, PCDH8, POLG, PPARG, SALL4, SLC16A2, SPAST, SPTBN2, SRD5A3,
TCF7L2, TNF

Gene set: psychomotor
